GO term: NLRP1 inflammasome complex
Species: Danio rerio
Database: Gene Ontology annotations
Description: An inflammasome complex that consists of two components, NLRP1 (NALP1) and caspase-1 or caspase-5. The exact mechanisms of NLRP1 activation remain obscure, but potassium ion efflux appears to be essential.
Identifier: GO:0072558
Synonyms: NALP1 inflammasome complex
Parent terms: is a canonical inflammasome complex
Aspect: cellular component
Evidence codes: IBA biological aspect of ancestor; IDA direct assay; IPI physical interaction

Genes annotated directly (4):
- caspa (caspase a): part of, IDA PMID:30150286; IPI PMID:30150286; IBA
- caspb (caspase b): part of, IPI PMID:30150286; IBA
- nlrp1 (NLR family pyrin domain containing 1): part of, IDA PMID:30150286; IPI PMID:30150286
- pycard (PYD and CARD domain containing): part of, IDA PMID:30150286; IPI PMID:30150286
